SNUC1
Homo sapiens, Harmonizome dataset Achilles Cell Line Gene Essentiality Profiles

disease: adenocarcinoma colon primary) (Cell Line Ontology, CLO_0009103)

Set type: cell line
Association: gene-cell line associations by sensitivity of cell line to gene knockdown
Measurement: relative cell proliferation

Increased fitness (243):
RNF7, FCGR2C, SEMA3D, CXCR1, GPR151, SULT1A1, TRIB3, SSX8P, SOX30, PPFIA1, PKMYT1, FCGR2A, TCF3, LRRFIP2, FGD1, POFUT4, SHBG, PSMF1, THRAP3, ZNF569, RAPGEFL1, POLR3G, FOSL2, RRAGB, PPA1,
NRP2, NRIP1, GRIA2, PSEN1, TK1, KNG1, PDE6D, RALBP1, USP1, GRIN2B, WDR44, H2BC3, CCND2, TMED6, GPX3, CLCN1, FOXR1, ABR, SIAE, EGLN2, GTF3A, GALNT7, ARF4, NAT8, FBP2,
GRIA4, TMEFF2, MBD6, PTGFR, NDUFAF1, POU3F4, TEAD1, CHI3L2, CCL7, KLRC2, SEM1, HS3ST3B1, HSD11B2, CPB2, NPEPPS, FOXD4L5, SALL1, CD59, RAX2, HSP90B1, RAB11FIP3, RTP1, ATP6V0E1, CETN3, SSX2,
PDHA1, NME3, LIPH, EFHB, TRIM13, PPP1CA, RAP1B, CDC42, BAZ1B, DTX3L, ZNF253, MAPK4, HS6ST1, AIFM3, CIB3, DHRS13, ANTXR1, SCN1A, PZP, MT1F, NAA20, MSL2, PIGR, SSX7, GPR119,
DNAJC6, OR7E5P, CCR10, GATAD1, STX1B, SSX2B, MYL4, GLYR1, DPM2, NFKBIA, DSTYK, YWHAB, TIMM8A, FPGS, DPEP2, PTER, APPBP2, SLC16A6, GTF2IRD1, SEC22C, SPINK4, ZNF91, QSOX1, BCL2, MAPK13,
SPATS2L, KCNH7, PTGS1, APOH, SLC22A12, NFX1, ADNP, ALAS1, FUBP3, ZNF48, GCM1, CHD6, YWHAE, DBN1, IFI30, PRSS30P, CHFR, NKX2-5, SLA2, SPSB1, TMPRSS5, FCGR2B, TRIM25, EYS, EPS8,
ADGRE1, TUFT1, XPOT, CCL19, MFN1, SFXN2, LILRA3, FGF3, NCOA3, RAB28, ADCY3, OLFM1, SLC35F2, GTPBP1, HNF4G, TAS2R42, PRDM1, SLC4A5, ZCCHC3, VAMP7, POLDIP3, PDCD4, PLXNA4, TXNRD1, CRLF3,
CST3, FXN, CRCP, BRF2, SLC34A1, BPNT2, GABBR2, CCNT2, TEC, SSX3, P2RX4, SLC16A4, OTUD7B, ZFHX3, TMEM14A, MLKL, STK35, GJC1, NAV3, SPPL2A, TGIF2, ZNF43, ASF1B, SKIL, DHH,
TAS2R45, PARP10, TOP1, P2RY10, OR52L1, RHOQ, EBP, PPM1D, ZNF613, PAWR, PIK3CB, TFAP2A, MPPE1, FOXI1, IRX3, EFCAB3, EPHA7, ISCU, CST4, SERPINB12, VANGL1, IFNA5, ZNF345, CTAGE1, ATPAF2,
OGFOD1, CAMK2G, SSX6P, PLCB2, ZNF845, IL25, RNF113A, DHRS4, MUC7, TRIP13, GNAI2, SAE1, SHOX, DDX4, UGT1A4, SP7, ICAM5, PIP5K1C

Decreased fitness (245):
ATP2B1, ZNF207, SLC35A4, CASR, BPGM, AOX1, ERCC6L, MKRN3, FBXO24, CAPN7, GLUD2, TNFRSF14, PDE4DIP, PDIA6, CSNK1A1, PFAS, STK38L, ZIC5, NDN, FOSB, ALPG, LDHB, COQ3, CD274, HSPA2,
UBE2J2, KCTD3, PRRG4, ERCC2, RBM47, POU1F1, NR2E1, MDH1, KDM4C, NFATC3, CAPN11, FLCN, PLA2G2A, DNA2, BHLHE22, DNAI1, LRP1B, PDE6G, PPP2R3A, NQO2, ANXA7, WNT10B, PITX3, AGAP5, TNFRSF8,
SSTR1, KIR3DX1, GSK3B, SCD, ESPL1, BMPR2, VTI1A, MAST2, B3GNT4, ZNF449, MVD, GLYCTK, GAMT, NPRL2, MS4A2, SOX9, IQGAP1, UBL3, LILRA2, ELF1, RPH3A, MTFMT, ACSM1, FOXD3, PPP6C,
MED13L, GLUL, PCDHB10, GJA5, UBR2, IRF2BP2, PEX5, NOTCH3, ZNF714, OSGEP, ATP5F1EP2, RSPO3, AP1G1, SIRT2, FOXH1, PSMD11, GRIN3A, ERCC6, MMP26, ZNF140, NAT8B, SPEN, GTF3C1, RHBDD2, MBD2,
MMP21, MAP7D1, MYL12B, TOPORS, GNPNAT1, AP2S1, ZNF333, PQBP1, KLRA1P, SGIP1, PCDHGA10, RLIM, ATP8B1, ZNF781, BIRC6, SBNO1, CCL8, ZRANB1, NFRKB, NEUROD4, SYNCRIP, STAT5B, ADCY2, SIRT3, HOXB8,
SMC1A, MCTP1, NME1, LOC390877, MYL12A, GRIK3, CTSE, LRFN1, NRF1, TP53RK, ACTC1, SLC5A3, CCT2, AP1S2, TEAD2, EWSR1, ZFYVE16, IFNA16, GNAL, CDK6, RNASE6, MIB1, PDS5B, NOG, CLIC2,
METTL14, AMDHD2, ADSL, HBD, SRP19, CTNNB1, ABCB7, ADSS2, PRMT6, CIAO1, SPCS2, ZNF619, TICAM2, GPN3, ZNF787, MAP3K4, TMED7-TICAM2, VPS26A, PI4KB, MEX3C, EIF4A1, MED28, SCNN1G, TSN, ZNF324,
ZNF624, TUBG1, TFRC, NUDT7, GIT2, CHEK2P2, GAK, U2AF1L4, GRAP2, SNRPB2, PSMC5, GPS1, PSMB6, TAOK1, SMARCA5, LUZP4, ZNF560, KRR1, APOA2, MIS18BP1, MATR3, COTL1, ZNF775, CUL3, MRPL38,
COPE, ABCB11, USP5, PRAG1, POC1B-GALNT4, PACSIN1, H3C7, TRA2A, ZNF35, GALNT4, CCNE2, PGD, BCAR3, JUP, SUZ12, IQGAP2, NLGN4X, CLCA1, H3-4, EPRS1, RAB7A, IL18, HASPIN, PLK4, ADGRD2,
MYB, PIK3R2, DUXA, GCH1, POLR2B, DHPS, PRODH, ANK2, RBP2, PEX12, UBE2J1, GDPD2, ARNT, CDO1, ATP13A2, ZMYND11, PPFIA2, MTNR1B, MED12, ALDH1B1
